Organism: Xenopus tropicalis
Source: Alliance of Genome Resources disease annotations
Evidence codes: IEA electronic annotation

Associated genes (5):
- trpv4 (transient receptor potential cation channel, subfamily V, member 4): implicated via orthology, IEA based on TRPV4 (Hsa)
- trpv4l (transient receptor potential cation channel, subfamily V, member 4 like, gene 1): implicated via orthology, IEA based on TRPV4 (Hsa)
- trpv4l.2 (transient receptor potential cation channel, subfamily V, member 4 like, gene 2): implicated via orthology, IEA based on TRPV4 (Hsa)
- trpv4l.3 (transient receptor potential cation channel, subfamily V, member 4 like, gene 3): implicated via orthology, IEA based on TRPV4 (Hsa)
- LOC100494817 (transient receptor potential cation channel subfamily V member 4): implicated via orthology, IEA based on TRPV4 (Hsa)

Disease: scapuloperoneal spinal muscular atrophy
A motor neuron disease characterized by progressive scapuloperoneal atrophy and weakness, laryngeal palsy, congenital absence of muscles and in some cases developmental abnormalities of the bones that has material basis in heterozygous mutation in the TRPV4 gene on chromosome 12q24.11.
Identifier: DOID:0111552
Synonyms: neurogenic scapuloperoneal amyotrophy, New England type; scapuloperoneal form of spinal muscular atrophy; scapuloperoneal neuronopathy; spinal muscular atrophy, scapuloperoneal form; SPSMA
Parent terms: is a autosomal dominant disease; is a spinal muscular atrophy
